# leukotriene-C4 synthase activity

Organism: Mus musculus
Source: Gene Ontology annotations
Aspect: molecular function
Evidence codes: IBA biological aspect of ancestor; IDA direct assay; IEA electronic annotation; ISO sequence orthology; ISS sequence or structural similarity

Catalysis of the reaction: leukotriene C(4) = glutathione + leukotriene A(4).

Genes annotated directly (5):
- Ltc4s (leukotriene C4 synthase): enables, IDA PMID:11319240; IDA PMID:8706658; IEA; IBA; 2 more
- Alox5ap (arachidonate 5-lipoxygenase activating protein): enables, IBA
- Mgst2 (microsomal glutathione S-transferase 2): enables, IEA; ISS; IBA; ISO
- Mgst3 (microsomal glutathione S-transferase 3): enables, IEA; ISS; ISO
- Gstm4 (glutathione S-transferase, mu 4): enables, IEA; ISS; ISO

Identifier: GO:0004464
Parent terms: is a carbon-sulfur lyase activity
